GO term: neuronal-glial interaction involved in cerebral cortex radial glia guided migration
Species: Rattus norvegicus
Database: Gene Ontology annotations
Description: The changes in adhesion between neuronal cells and glial cells as a component of the process of cerebral cortex glial-mediated radial cell migration.
Identifier: GO:0021812
Synonyms: neuronal-glial interaction involved in cerebral cortex glial-mediated radial migration
Parent terms: is a cell-cell adhesion; part of cerebral cortex radial glia-guided migration
Child terms with annotated genes: cell-cell adhesion involved in neuronal-glial interactions involved in cerebral cortex radial glia guided migration (1)
Aspect: biological process
Evidence codes: ISO sequence orthology

Genes annotated directly (1):
- Lamb1 (laminin subunit beta 1): involved in, ISO

Further genes annotated to more specific terms (1):
- Dab1 (DAB adaptor protein 1)
